Organism: Mus musculus
Source: MSigDB 2026.2.Mm, Mammalian Phenotype Ontology

Members (5):
Arhgap33, Atp2b2, Chrm1, Sptbn4, Tuba1a

Gene set: MP_ABNORMAL_AUDITORY_CORTEX_MORPHOLOGY
any structural anomaly in the region of the cerebral cortex that receives the auditory radiation from the medial geniculate body, a thalamic cell group receiving auditory input from the cochlear nuclei in the rhombencephalon and is responsible for processing of auditory (sound) information
Exact source: MP:0004631
